Organism: Rattus norvegicus
Source: Gene Ontology annotations
Aspect: biological process
Evidence codes: IEA electronic annotation; IMP mutant phenotype; ISO sequence orthology; ISS sequence or structural similarity

Genes annotated directly (10):
- Mir361 (microRNA 361): involved in, ISO
- S1pr3 (sphingosine-1-phosphate receptor 3): acts upstream of or within, ISO
- Sphk1 (sphingosine kinase 1): acts upstream of or within, ISO
- Arg2 (arginase 2): involved in, ISO
- F2r (coagulation factor II (thrombin) receptor): acts upstream of or within, ISO | involved in, ISS
- Sirpa (signal-regulatory protein alpha): involved in, IMP (occurs in macrophage; part of cellular response to lipopolysaccharide) PMID:16055727
- Ccr7 (C-C motif chemokine receptor 7): involved in, IEA; ISO
- Mefv (MEFV innate immunity regulator, pyrin): involved in, ISS; ISO
- Foxp1 (forkhead box P1): involved in, IEA; ISO
- Casp4 (caspase 4): involved in, IEA

Further genes annotated to more specific terms (105):
Acp5 Ager Aim2 Apoa1 App Aqp4 Arrb2 Camp Casp1 Casp8 Ccl19 Ccl3 Ccn1 Ccr5 Cd33 Cd36 Cd36l1 Chrna7 Clec7a Cptp Cx3cr1 Egr1 Elf4 Errfi1 F2rl1
Ffar1 Ffar4 Fzd5 Gbp5 Gdnf Ghrl Ghsr Git1 Gltpd2 Gsdmd Gstp1 H19 Hk1 Hmgb1 Hspb1 Ifnar1 Ifng Igf1 Il17a Il18 Il6 Inava Isl1 Jak2 Lgals5
Lilra5 Lilrb4 LOC134486712 Lpl Malt1 Mir101-2 Mir101a Mir132 Mir140 Mir144 Mir181a-1 Mir181a2 Mir181d Mir204 Mir206 Mir223 Mir23a Mir27b Mir488 Mir708 Mir877 Mir98 Myd88 Nlrc3 Nlrc4
Nlrp1a Nlrp2 Nlrp3 Nod1 Nod2 Orm1 P2rx7 Panx1 Pml Pycard Rad21 Rela Ripk2 Serpinb1a Serpinb1b Smad3 Stat3 Stmp1 Tlr2 Tlr4 Tlr6 Tlr8 Tnf Tnfaip3 Trem2
Trim16 Tyrobp Usp50 Wnt5a Zc3h12a

GO term: regulation of interleukin-1 beta production
Any process that modulates the frequency, rate, or extent of interleukin-1 beta production.
Identifier: GO:0032651
Synonyms: regulation of IL-1 beta production
Parent terms: is a regulation of interleukin-1 production
Regulates: regulates interleukin-1 beta production
Child terms with annotated genes: negative regulation of interleukin-1 beta production (45); positive regulation of interleukin-1 beta production (64)
